Smad5 
Mus musculus, miEAA, TransmiR Transcription factors precursor

microRNAs (3):
- mmu-mir-23a
- mmu-mir-24-2
- mmu-mir-27a
